hsa-miR-4692
Homo sapiens, Harmonizome dataset TargetScan Predicted Nonconserved microRNA Targets

Link: http://www.targetscan.org/cgi-bin/targetscan/vert_70/targetscan.cgi?mirg=hsa-miR-4692
Set type: microRNA
Association: target gene-microRNA associations predicted using nonconserved miRNA seed sequences
Measurement: association by computational motif search

Genes (716):
WBP1 TRMT5 DGKQ MYBBP1A NPR3 ABTB3 LMO7 IFIT5 PSMA8 DIS3L2 KCNG4 FAM234A AKTIP ZNF12 LYZ NMUR2 BET1 EVL AVIL ITGB3BP EIF1AY SLC26A7 ACSBG2 ENTPD4 LCE1D
LCE1E RPEL1 CYP7A1 CCNT2 STYXL1 OR2C3 SMIM24 APOBEC3D SCFD2 FBXO10 ANKFY1 CEP72 PABPC4L CMTM4 NBPF3 MET NBPF15 TMPRSS6 ZSCAN2 PHTF2 EIF4E3 PCDHB10 XRCC6 ATP5PB ZIK1
MED31 CYP4V2 CREB3L3 YTHDF1 DDX21 CHDH TGFBI FYRD1 GYPE SLC14A1 EEF1AKMT3 GYPB DENND1B TGFB3 DDX23 MUC15 COL22A1 TMEM67 PIAS3 CFAP90 SCRN3 VCAM1 HAND1 BEST2 ZHX1-C8orf76
SYNE2 RMP64 NFATC4 TPD52L3 CNGA3 JAG1 TREM2 SLC5A1 CYP11B1 ABCC3 EOLA1 GYG2 ZNF687 CREB3L4 BCL2L11 ZNF250 SNRPE GOLGA7B PAK4 PCDHB12 EPHA8 CYTIP INSM2 GCSAM UPB1
SMLR1 FOXM1 TRPC6 AAGAB HGF MAPKAPK3 SCGB3A2 RASD2 VWA5A PDGFRB KL HMOX2 CD300LF SLC13A3 KCNJ15 DUSP19 L3MBTL2 C1QTNF6 SH3BGR ALAD SRPK3 TNFRSF10D TMEM86A SYCP2L ERV3-1
WWC1 ZC3H7A SGTA PFDN1 NECTIN4 PECAM1 HLA-DPB1 STRIP1 SELENOM COQ10A PTGS1 NAA60 WSCD2 TMEM9B KLHL26 IRX2 FAM3D SNAI1 ANGPT2 LTBR EXOC6 DNALI1 CHMP4A XIRP1 SERPINB8
ANKMY1 TMEM185A CDCA5 PCSK7 CTSC TSPAN16 NOTCH2 PHACTR1 MRPL11 DOCK5 LCE1C UBN1 CMTM3 API5 SLC12A1 TUBG1 DENND6B PALM UNC5CL FUT6 MRM1 RNF44 KCNJ18 SLC25A45 MISO1
ARL8B AP2B1 MOV10 GNAL PTCD3 ZNF530 PRR5L PPP6R2 GCLM GPR17 RNF40 TBX4 PTPRM FGFRL1 ADGB ECPAS PSAP R3HDM4 RBCK1 KLF16 TAGAP PLPP7 SAP130 CYP11B2 C6orf120
KRTAP10-11 CD99 VPS41 KRTAP5-8 ANKS6 GPR88 ANPEP ZNF444 PTRH1 TMEM63A PIAS1 PNPLA2 TAFAZZIN VSIG1 XRRA1 FTSJ3 KCNK13 PGM2L1 ATG16L1 SREK1IP1 CWC15 RASSF8 RFC5 RTN4IP1 NFATC1
SZT2 RIT2 PTPRT CNTNAP3 KCNQ4 GNPDA2 SLC9B1 TNK2 RTCB CHRFAM7A MIIP KCNJ12 CES3 NOTCH3 INSL5 PARN GINS4 COL6A5 MED21 NNT SLC45A3 SLC75A1 PAQR5 PRSS16 NME6
PAM FAM110B ZNF581 ABLIM2 INTS7 GMEB2 LIPG ALDH3B1 VTI1A RAB4A ATP5MJ TSPAN2 TLR4 NHLRC4 DSC3 E2F5 HYAL3 TRPC4AP AMTN ZBTB47 OTUD6B TMEM63C P2RX3 SLC30A9 GCC1
G3BP2 FAM193A TRIAP1 MED29 SLC26A2 XRCC3 VWA3A ADGRE5 DEDD SLC37A1 ASPH TMEM267 PRKG2 MMEL1 DPP9 MOSPD2 NBR1 PPP6R3 C3orf18 KIAA0825 MEGF8 CHMP7 PBXIP1 ADORA1 FLVCR2
THBS1 TFAP2C GRAP2 TP53TG3 DNAAF9 FNDC10 TP53TG3B PRMT2IP MRPS18A ANGPT4 ITPK1 ING3 MASP2 RHPN1 AGFG1 SGPP1 DHRS12 LAMP3 NEU1 UBL3 DEPDC1B MADD IL22RA1 HTR5A EGFL7
SPINK5 SPINK6 RPRM AGTRAP DVL1 CDC42EP4 TTC39C QNG1 PSORS1C1 FBXO34 RNF41 RNF19A LYPLAL1 TMEM88 ZNF480 DBH SNX11 SERPINA1 RORB UGT3A1 DHX33 AMPD3 RFXAP SH2D7 CDC5L
SASH3 ZBTB38 SP100 CACNA2D4 TPD52L2 TFPI SLC19A2 HK1 AQP1 JPT1 ITCH CFAP119 ACTC1 TARP MIMS1 FRK PPM1H RBM18 BTBD7 SOCS2 XKR9 FOXK2 MBD1 WASL SPRTN
TMEM87A KCNG1 PRKX SPTSSB AP3M1 PIEZO1 CIZ1 ATP4A SP8 F8 CLXN LOC100506422 ADAM22 MAP7D3 FAM78A TRERF1 MANEAL WDFY3 DRC9 ACSBG1 PRRG4 MPEG1 PRKAR1A NFIL3 CHRNA7
SLC37A2 ZNF117 PCF11 NELFA PRRX1 SMARCAD1 C18orf54 APCDD1L HPCAL1 ZNF225 HEATR1 CIBAR2 DCUN1D2 METTL21A MLXIP NT5C1B-RDH14 PLEKHJ1 ZNF623 CEP44 CNNM2 DLX1 PDE7A ACE CDA INO80
EDDM3B CDKL2 CYTH4 DNAJB12 KRTAP5-7 MPP2 TMEM139 CDAN1 ADH4 CSF1 HABP4 DNAJB2 NXF1 BBS5 SYNPO SCN4A RDH14 CCL25 UBIAD1 DMAC1 CHRM3 MTMR4 GEMIN8 IDI2 PFAS
ANKS4B PLEKHB2 UPK1B C14orf180 MPIG6B ST7L SETBP1 ANO3 STRN3 SPRY3 CTDSP1 ULK1 ZNF671 ZC2HC1C FAM171A1 ZFYVE1 HRH4 SOX9 BPHL ZNF524 TOX PHF12 BLMH FAM218A PRKACG
PRRT1 ADAMTS5 POMC TPD52L1 MARK1 HGSNAT ARSA NIFK NISCH CPSF2 NUDT16L1 TRPM7 PFKFB1 SLC27A4 PLA2G5 LRCH1 G6PD MIGA2 KLK10 ARID5B CENPN KPRP ZNF44 OIP5 INF2
CDCA7 SYP LGR4 CAMKK2 MSI2 SDC1 XBP1 COL25A1 MASP1 MCTP2 TEX22 NMNAT3 DHX34 SLC34A1 TGFA CAMK2N1 GOSR1 CYP8B1 RIC8A CPNE7 PAGR1 CCDC97 CLASP2 TBXA2R HIBCH
SLC38A4 CTPS2 POC1B-GALNT4 TMEM98 PDGFB POP1 TM2D2 ATP13A3 TRPM2 SEMA3E SLC25A37 SUPT6H FAM120AOS CT55 ALG1 BMS1 NHERF4 SLC68A1 PDE6B DTL MRPL43 PDCD1 CD37 GALNT4 SLC18A1
CNTNAP3B UCP3 NAV2 SPRY4 STARD5 NAGS ECSCR STAU2 SUPT4H1 SLU7 NAB1 CDH17 ITGAL CCDC120 MCF2 TNFRSF19 CRLF3 KIF3B TRIM66 ST6GAL1 IL1B SUCO LINC02902 PLEKHA7 TTC5
KRT73 RPIA KCTD15 ULK4 KDM2A ARHGEF28 UBOX5 ACTR8 AXIN2 TJP2 ABHD14A WFDC5 MYD88 SHLD2 TIMM17A PLAUR ZER1 EDNRA WASF2 MID1 GPX2 TAL2 ARHGAP42 EMB CHST14
PEX3 KLK3 CAMKMT OTUB2 TRIM14 CT45A5 PRKAB2 CREG1 ZNF100 PRKAG3 ABCC8 VSIR KCND3 AVPR1B CCDC125 ARID4B TCF3 F11 SLC5A3 HECTD4 STK38L TNIP2 GRB10 C19orf84 ADRA1A
FZD1 DDO TOR1A USP13 KLF3 FLT1 PRC1 IL18BP PPP1R3F C1orf159 MAP2K1 LHFPL4 TUSC1 STC2 ACVRL1 MBLAC1 WNT3A NSD3 HABP2 TNNI1 PRKAG1 PPP2R5A ATP6V0A1 DUSP28 TNFRSF1B
EPCIP POLR2F HCN3 NHLRC2 MORC3 RNF216 ARIH1 CD207 RAE1 KY TBC1D2B S100Z KIR2DL2 TATDN2 KIR2DL1 CD101 KIR2DL4 MYCL NCAPG DCLK1 MCHR2 RARA GXYLT2 KIR3DL1 TTYH2
ALDH18A1 NAALADL1 ITPKC PPDPFL EIF4EBP2 CCDC60 CYP4A11 CASP10 ZNF497 NAA50 ZNF502 RNF213 CD96 CTSD ELP3 TMPRSS11A IL15RA C8orf34 MOB3A SLC9A1 RAB11FIP5 CDC42EP1 OLFM2 CREBRF NPC1L1
CD5L ERAP2 BSDC1 KANSL3 CHRAC1 SDK2 KIR3DS1 KIR2DL5B ZNF154 CSNK1D ZNF614 BIRC7 FAM221B ESPN KIR2DL5A TAB1
